Organism: Macaca mulatta
Source: Gene Ontology annotations
Aspect: biological process
Evidence codes: IBA biological aspect of ancestor; IEA electronic annotation

Genes annotated directly (2):
- LIMCH1 (LIM and calponin homology domains 1): involved in, IBA
- MACF1 (microtubule actin crosslinking factor 1): involved in, IBA

Genes annotated directly: involved in, IEA (21):
ACTG1, CAMSAP3, CLASP1, CLASP2, CORO1C, DUSP3, EFNA5, EPHA3, GPM6B, GREM1, IQSEC1, LDB1, OSBPL3, PEAK1, PRKCA, RHOD, ROCK1, ROCK2, SLK, VAPA, VCL

Further genes annotated to more specific terms (27):
RCC2, CAPN2, APOD, FERMT2, ANKRD28, WNT4, PTPRJ, ACVRL1, DLC1, DMTN, THY1, TSC1, HRG, COL16A1, TEK, ABL1, VEGFA, ARHGAP6, RNF7, RAB40C, DUSP22, KDR, PPM1F, PHLDB2, ITGB1BP1,
MYOC, NRP1

GO term: regulation of focal adhesion assembly
Any process that modulates the frequency, rate or extent of focal adhesion formation, the establishment and maturation of focal adhesions.
Identifier: GO:0051893
Parent terms: is a regulation of cell-matrix adhesion; is a regulation of cell-substrate junction assembly
Regulates: regulates focal adhesion assembly
Child terms with annotated genes: positive regulation of focal adhesion assembly (16); negative regulation of focal adhesion assembly (13)
